Organism: Sus scrofa
Source: Gene Ontology annotations
Aspect: cellular component
Evidence codes: IBA biological aspect of ancestor; IEA electronic annotation

Genes annotated directly (2):
- TRAPPC14 (trafficking protein particle complex subunit 14): part of, IBA; IEA
- TRAPPC10 (trafficking protein particle complex subunit 10): part of, IEA; IBA

Genes annotated directly: part of, IBA (4):
TRAPPC2, TRAPPC9, TRAPPC2L, TRAPPC5

GO term: TRAPPII protein complex
A complex that mediates intra-Golgi traffic, Golgi exit, endosome-to-Golgi traffic, and the trafficking of autophagy proteins from Golgi to the phagophore assembly site. Binds to a component of the COPI coat. In yeast it includes the following subunits: Bet3 (as homodimer), Bet5, Tca17, Trs20, Trs23, Trs31, Trs33, Trs65, Trs120, Trs130. The whole complex is thought to dimerize with itself.
Identifier: GO:1990071
Parent terms: is a TRAPP complex; part of endosome; part of Golgi apparatus
